Organism: Rattus norvegicus
Source: Gene Ontology annotations
Aspect: biological process
Evidence codes: IEA electronic annotation; ISO sequence orthology

Genes annotated directly (2):
- Pih1d1 (PIH1 domain containing 1): involved in, IEA; ISO
- Traf2 (Tnf receptor-associated factor 2): involved in, IEA; ISO

GO term: TORC1 complex assembly
The aggregation, arrangement and bonding together of a set of components to form a TORC1 complex.
Identifier: GO:1905669
Synonyms: nutrient sensitive complex assembly; nutrient sensitive complex formation; rapamycin and nutrient-sensitive TOR complex assembly; rapamycin and nutrient-sensitive TOR complex formation; TOR complex 1 assembly; TOR complex 1 formation
Parent terms: is a protein-containing complex assembly
